ID3 (inhibitor of DNA binding 3)
Homo sapiens, RegNetwork

Targets (20):
ADD1, CDK2, ELK1, ELK4, GTF2A1L, HES1, ID3, ID4, IFI16, MYF5, MYF6, MYOD1, MYOG, PAX5, RUNX1T1, SREBF1, TCF12, TCF3, TCF4, VEGFA
